negative regulation of cell activation (GO:0050866)
Homo sapiens, miEAA, GO Annotations indirect mature

microRNAs (1):
- hsa-miR-34a-5p
